lipid phosphorylation (GO:0046834)
Danio rerio, FishEnrichr library GO Biological Process 2018

Set type: genes annotated to a Gene Ontology biological process

Genes (33):
ttc7b, pik3c2g, pi4kab, si:ch211-25d12, socs1a, pi4k2a, socs7, efr3bb, socs6a, pi4kaa, pik3cb, socs4, pik3c2a, pik3r3a, pik3c2b, pik3cd, socs2, cishb, zgc:158659, pik3r1, socs6b, pik3cg, socs3a, hycc1, pik3ca,
pik3c3, pi4kb, ttc7a, pik3r3b, cisha, pik3r2, pi4k2b, si:rp71-17i16
